Colonic Diseases
Homo sapiens, DisGeNET, all sources

UMLS: C0009373
Class: Disease or Syndrome

Score 0.1 to 0.3 (1):
- SAV1 (salvador family WW domain containing protein 1)

Score below 0.1, mostly text-mined (16):
- NOD2 (nucleotide binding oligomerization domain containing 2)
- CYP2D6 (cytochrome P450 family 2 subfamily D member 6 (gene/pseudogene))
- FUT2 (fucosyltransferase 2 (H blood group))
- GSTT1 (glutathione S-transferase theta 1)
- HRAS (HRas proto-oncogene, GTPase)
- KRAS (KRas proto-oncogene, GTPase)
- MST1 (macrophage stimulating 1)
- MUC2 (mucin 2, oligomeric mucus/gel-forming)
- ODC1 (ornithine decarboxylase 1)
- TLR1 (toll like receptor 1)
- NRIP1 (nuclear receptor interacting protein 1)
- KIF3B (kinesin family member 3B)
- TRAF3IP2 (TRAF3 interacting protein 2)
- CRTC3 (CREB regulated transcription coactivator 3)
- JAZF1 (JAZF zinc finger 1)
- PHGR1 (proline, histidine and glycine rich 1)
